Microdochium sorghi: curated Gene Ontology annotations
Source: UniProt-GOA
Evidence codes: EXP inferred from experiment

cyanide hydratase activity (molecular function, GO:0030196)
- cht (Cyanide hydratase): enables, EXP PMID:1416986
